Transcription factor: TEAD1 (TEA domain transcription factor 1)
Species: Homo sapiens
Database: ChEA3 tissue library, hematopoietic
Content: genes co-expressed with the factor in samples of this tissue

Co-expressed genes (300):
MYO1B, PFN2, CCND1, MAP1B, SNX7, ANTXR1, SEPTIN10, DDR2, SPRY4, DAB2IP, TBX3, NES, SERPINH1, CRABP2, AMOTL2, PCDH18, UNC5B, HOXC5, TENM3, FERMT2, TBX2, PCDHA12, HOXC8, NRCAM, ADAMTS19,
ITGB1, NCS1, DKK1, RGMB, CAMSAP2, LPAR1, UCHL1, SCARF2, CDH11, NUAK1, COL5A2, TUBB2B, KITLG, GJA1, PRSS12, GREM1, FSTL1, COL4A2, RBFOX2, VAX2, ANK2, OLFM2, RP11-359E7.3, FBXL7, L1CAM,
HSPB8, KIF5C, PDGFRB, LAMC1, CLMP, LGR5, GATA6, HSPA12A, HOXD8, BDKRB2, RGS5, SFRP1, ARMCX2, ITGAV, DKK3, CH17-140K24.5, ERRFI1, DOK4, HOXD4, TUBB3, AC009014.3, GNG12, MEX3A, PCDHGC3, CLIC4,
DPYSL4, FIBIN, PCDHA11, SMARCA1, NEFL, MAB21L2, SYNPO2, WLS, CALD1, LRIG3, LAMB1, POPDC3, GAP43, INA, ADAMTS9, COL4A1, FN1, FAT1, KCNMA1, AC009336.19, NEFM, RHOBTB3, IGFBPL1, MAP2, HAND2,
PHYHIPL, NCKAP1, CNOT12, CACNG7, PLXNA1, RGS4, ENAH, TNC, IGFBP5, EDNRA, PTPN21, FNDC4, SOX9, HMX1, LYPD6, ELAVL4, ELOVL4, STMN2, VEGFC, THY1, TPM1, FAM163B, CNTFR, GLI3, HOXC4,
FKBP10, SHC3, MARCHF11, CLVS2, ALCAM, SNAP91, PCDHA8, RND3, MARK1, SH3PXD2B, SMAD6, TAGLN3, MXRA7, TRIM67, HOXD9, MAB21L1, FAM167A, MYCN, SLC6A15, CPLX2, PHOX2A, CD276, ADAMTS12, PCDHB6, TUB,
MMP14, PHF21B, PITX2, RP11-415I12.2, FLRT3, DPT, DDC, HDLBP, HRH3, PTN, SLC18A3, ST8SIA2, VIP, AC008522.1, FAIM2, DBN1, SLITRK6, EXT1, TCEAL7, KIRREL1, ODAM, PLPPR4, APP, PTMS, CEND1,
PCDHGC4, COL5A1, FHOD3, SLIT2, NT5E, TFAP2B, SYN2, GPR50, TMEM198, SHISA3, SYT4, ADAMTS1, EPB41L1, RP11-834C11.12, LURAP1L, B4GALNT1, ARHGEF25, EVA1A, ADGRL2, TWIST1, CAP2, CHRM2, VANGL2, BAMBI, DLG5,
FBN1, WNT5A, SHC1, CDC42BPB, TLX2, PCDHB4, IRS1, SPOCK1, CEP170B, PRPH, MMP2, RAB23, TPBGL, IGFBP3, TH, SERPINE2, IFNWP19, PRRX1, CCDC89, HOXC10, TEAD2, DIO3, FAP, OLFML3, COL26A1,
FBN2, MACROH2A2, DAG1, NSG2, PDLIM4, RP11-746P2.3, NMNAT2, HAS2, CDH2, GPC1, PXDN, EPHA2, C8orf48, PEA15, INSM2, RAI2, HAND1, PPP1R3C, KIF21A, SRRM3, CCN1, PLPPR5, GNAO1, RIMS4, CHST8,
NKAIN1, B3GNT9, CDK5R2, MXRA8, COL11A1, PCDHA2, PERP, SCG2, NACAD, SYT7, TMEM47, BGN, SLC39A14, BOK, HOXD3, MEIS3P1, SNAI2, COL22A1, C14orf132, TBX20, PCBP4, CAV1, PDZD4, NFE2L1, FZD7,
PLCG1, GPRIN1, PCDH1, MEDAG, PRRX2, THBS2, PCGF2, DGKI, SPARC, FSCN1, CHGA, HTRA1, LTBP2, PCDHAC2, GRIA2, TRIO, ISLR, CELF3, SERPINE1, ISM1, IL13RA2, UNC5C, IQCJ-SCHIP1, ZNF423, SNPH
